Disease: Lupus Erythematosus, Systemic
Species: Homo sapiens
Database: DisGeNET, curated associations
UMLS: C0024141
Class: Disease or Syndrome

Associated genes (71):
- DNASE1 (deoxyribonuclease 1): score 0.90; CTD, ORPHANET; 1 papers
- FCGR2B (Fc gamma receptor IIb): score 0.90; CTD, ORPHANET; 3 papers
- PDCD1 (programmed cell death 1): score 0.80; CTD, ORPHANET; 1 papers
- TREX1 (three prime repair exonuclease 1): score 0.80; CTD, GENOMICS_ENGLAND, ORPHANET, UNIPROT; 5 papers
- PTPN22 (protein tyrosine phosphatase non-receptor type 22): score 0.80; CTD, ORPHANET, UNIPROT; 8 papers
- BLK (BLK proto-oncogene, Src family tyrosine kinase): score 0.70; CTD, ORPHANET; 7 papers
- C4A (complement C4A (Chido/Rodgers blood group)): score 0.70; ORPHANET; 6 papers
- CTLA4 (cytotoxic T-lymphocyte associated protein 4): score 0.70; CTD, ORPHANET; 1 papers
- ETS1 (ETS proto-oncogene 1, transcription factor): score 0.70; CTD, ORPHANET; 3 papers
- HLA-DRB1 (major histocompatibility complex, class II, DR beta 1): score 0.70; CTD, ORPHANET; 8 papers
- IL10 (interleukin 10): score 0.70; CTD, ORPHANET; 5 papers
- IRF5 (interferon regulatory factor 5): score 0.70; CTD, ORPHANET; 6 papers
- ITGAM (integrin subunit alpha M): score 0.70; CTD, ORPHANET; 5 papers
- STAT4 (signal transducer and activator of transcription 4): score 0.70; CTD, ORPHANET; 5 papers
- TNFAIP3 (TNF alpha induced protein 3): score 0.70; CTD, ORPHANET; 9 papers
- TNIP1 (TNFAIP3 interacting protein 1): score 0.70; CTD, ORPHANET; 7 papers
- BANK1 (B cell scaffold protein with ankyrin repeats 1): score 0.70; CTD, ORPHANET; 6 papers
- IFIH1 (interferon induced with helicase C domain 1): score 0.70; CTD; 2 papers
- CR2 (complement C3d receptor 2): score 0.69; CTD, GENOMICS_ENGLAND, ORPHANET; 3 papers
- C1QA (complement C1q A chain): score 0.67; CTD; 1 papers
- PXK (PX domain containing serine/threonine kinase like): score 0.67; CTD, ORPHANET; 2 papers
- JAZF1 (JAZF zinc finger 1): score 0.63; CTD, ORPHANET; 1 papers
- RASGRP1 (RAS guanyl releasing protein 1): score 0.62; CTD; 1 papers
- C4B (complement C4B (Chido/Rodgers blood group)): score 0.60; ORPHANET; 7 papers
- TNFSF4 (TNF superfamily member 4): score 0.60; CTD, ORPHANET; 8 papers
- PRDM1 (PR/SET domain 1): score 0.55; CTD; 1 papers
- DEF6 (DEF6 guanine nucleotide exchange factor): score 0.52; CTD; 1 papers
- FCGR2A (Fc gamma receptor IIa): score 0.50; CTD; 1 papers
- HLA-DQA1 (major histocompatibility complex, class II, DQ alpha 1): score 0.50; CTD; 1 papers
- IRAK1 (interleukin 1 receptor associated kinase 1): score 0.50; ORPHANET; 6 papers
- MECP2 (methyl-CpG binding protein 2): score 0.50; ORPHANET; 5 papers
- SPP1 (secreted phosphoprotein 1): score 0.50; ORPHANET; 5 papers
- UBE2L3 (ubiquitin conjugating enzyme E2 L3): score 0.49; ORPHANET; 5 papers
- DNASE1L3 (deoxyribonuclease 1L3): score 0.47; CTD; 1 papers
- PHRF1 (PHD and ring finger domains 1): score 0.47; CTD; 1 papers
- C2 (complement C2): score 0.45; GENOMICS_ENGLAND; 1 papers
- SLC15A4 (solute carrier family 15 member 4): score 0.44; CTD; 1 papers
- BLTP3A (bridge-like lipid transfer protein family member 3A): score 0.43; CTD; 1 papers
- C1R (complement C1r): score 0.41; GENOMICS_ENGLAND; 1 papers
- CLEC16A (C-type lectin domain containing 16A): score 0.41; CTD; 1 papers
- RASGRP3 (RAS guanyl releasing protein 3): score 0.41; CTD; 1 papers
- KIAA0319L (KIAA0319 like): score 0.41; ORPHANET; 1 papers
- CFB (complement factor B): score 0.40; CTD; 1 papers
- C1S (complement C1s): score 0.40; GENOMICS_ENGLAND; 1 papers
- CAT (catalase): score 0.40; CTD; 1 papers
- CRP (C-reactive protein): score 0.40; CTD; 1 papers
- FCGR3B (Fc gamma receptor IIIb): score 0.40; ORPHANET; 3 papers
- IL4 (interleukin 4): score 0.40; CTD; 1 papers
- IL6 (interleukin 6): score 0.40; CTD; 1 papers
- PRL (prolactin): score 0.40; CTD; 1 papers
- TLR5 (toll like receptor 5): score 0.40; CTD; 0 papers
- IL21 (interleukin 21): score 0.40; CTD; 1 papers
- IKZF1 (IKAROS family zinc finger 1): score 0.38; CTD; 1 papers
- NCF1 (neutrophil cytosolic factor 1): score 0.37; CTD; 1 papers
- CLU (clusterin): score 0.36; CTD; 1 papers
- CD226 (CD226 molecule): score 0.36; CTD; 1 papers
- IL12B (interleukin 12B): score 0.34; CTD; 2 papers
- IL21R (interleukin 21 receptor): score 0.34; CTD; 1 papers
- IRAK4 (interleukin 1 receptor associated kinase 4): score 0.34; CTD; 1 papers
- DNASE2 (deoxyribonuclease 2, lysosomal): score 0.33; GENOMICS_ENGLAND; 1 papers
- C1QB (complement C1q B chain): score 0.32; GENOMICS_ENGLAND; 1 papers
- CSK (C-terminal Src kinase): score 0.32; CTD; 1 papers
- PTGS2 (prostaglandin-endoperoxide synthase 2): score 0.32; CTD; 1 papers
- ANXA3 (annexin A3): score 0.31; CTD; 1 papers
- SIGLEC6 (sialic acid binding Ig like lectin 6): score 0.31; CTD; 1 papers
- TCF7 (transcription factor 7): score 0.31; CTD; 1 papers
- P2RY12 (purinergic receptor P2Y12): score 0.31; CTD; 1 papers
- TERT (telomerase reverse transcriptase): score 0.30; CTD; 1 papers
- SYNGR1 (synaptogyrin 1): score 0.30; CTD; 1 papers
- SH2B3 (SH2B adaptor protein 3): score 0.30; CTD; 1 papers
- PCNX3 (pecanex 3): score 0.30; CTD; 1 papers
